Organism: Homo sapiens
Source: Harmonizome dataset HMDB Metabolites of Enzymes
Set type: metabolite
Association: protein-metabolite associations by manual literature curation
Measurement: association by literature curation

Genes (34):
- APOA1 (apolipoprotein A1)
- APOA4 (apolipoprotein A4)
- APOA5 (apolipoprotein A5)
- APOB (apolipoprotein B)
- APOC3 (apolipoprotein C3)
- APOE (apolipoprotein E)
- CD36 (CD36 molecule (CD36 blood group))
- CEL (carboxyl ester lipase)
- CES1 (carboxylesterase 1)
- CETP (cholesteryl ester transfer protein)
- CPT1A (carnitine palmitoyltransferase 1A)
- CPT1B (carnitine palmitoyltransferase 1B)
- CPT2 (carnitine palmitoyltransferase 2)
- DGAT1 (diacylglycerol O-acyltransferase 1)
- DGAT2 (diacylglycerol O-acyltransferase 2)
- LIPA (lipase A, lysosomal acid type)
- LIPC (lipase C, hepatic type)
- LIPE (lipase E, hormone sensitive type)
- LIPF (lipase F, gastric type)
- LIPG (lipase G, endothelial type)
- LPL (lipoprotein lipase)
- MGLL (monoglyceride lipase)
- MOGAT1 (monoacylglycerol O-acyltransferase 1)
- MOGAT2 (monoacylglycerol O-acyltransferase 2)
- MOGAT3 (monoacylglycerol O-acyltransferase 3)
- MTTP (microsomal triglyceride transfer protein)
- P4HB (prolyl 4-hydroxylase subunit beta)
- PLB1 (phospholipase B1)
- PNLIP (pancreatic lipase)
- PNLIPRP1 (pancreatic lipase related protein 1)
- PNLIPRP2 (pancreatic lipase related protein 2 (gene/pseudogene))
- PNPLA3 (patatin like domain 3, 1-acylglycerol-3-phosphate O-acyltransferase)
- PNPLA4 (patatin like domain 4, phospholipase and triacylglycerol lipase)
- SLC27A1 (solute carrier family 27 member 1)

Gene list: TG(18:3(6Z,9Z,12Z)/20:4(8Z,11Z,14Z,17Z)/20:2n6)
Link: http://www.hmdb.ca/metabolites/HMDB53196
